Organism: Homo sapiens
Source: UniBind robust binding sites (part 2 of 2)
Method: ChIP-seq peaks with a well-placed motif match, within 1000 bases of a transcription start site; from most of the collection's experiments

Genes with a site, most supported first, continued:
ENSG00000285947, ICAM2, SNORD104, SNHG25, SNORA50C, ENSG00000281311, DDX5, TTYH2, MGC16275, RNA5SP448, KCTD2, ARMC7, SMIM5, MIR4738, ACOX1, TEN1, TEN1-CDK3, FOXJ1, RNF157-AS1, PRPSAP1, SEC14L1, ENSG00000279572, AC021683.5, CYTH1, LGALS3BP,
AC100791.3, ENSG00000260005, AC110285.5, FOXK2, AP000894.4, DLGAP1-AS6, ENSG00000212572, ENSG00000266891, AP001180.2, AP005264.4, ENSG00000279285, AFG3L2, ENSG00000267239, LDLRAD4, ROCK1, GREB1L, ENSG00000289624, RPS10P27, TTC39C, KLHL14, DTNA, ZNF24, INO80C, ENSG00000267140, ENSG00000289891,
ENSG00000267764, CXXC1, HNRNPA3P16, ME2, ENSG00000267717, CCDC68, LINC01929, AC105105.1, ALPK2-AS1, LOC124900406, RPLP0P12, AC091576.1, ENSG00000267487, AC040896.1, RTTN, LOC105372180, LOC124904358, CNDP2, ZNF407, ENSG00000264116, ENSG00000279397, AC021594.2, ENSG00000267736, ADAT3, SCAMP4,
GADD45B, SLC39A3, ENSG00000267001, ZNF556, ENSG00000279452, ENSG00000288906, TLE2, ENSG00000280103, MPND, CHAF1A, AC011498.3, HDGFL2, AC011498.1, DUS3L, NDUFA11, VMAC, ENSG00000267314, ENSG00000267740, ENSG00000284490, KHSRP, RPL7P50, TRIP10, GPR108, VAV1, ENSG00000290427,
ARHGEF18, STXBP2, AC008763.1, CCL25, CD320, MARCHF2, AC008759.3, MRPL4, ICAM4, S1PR5, KRI1, ILF3, ILF3-DT, DNM2, MIR638, YIPF2, TIMM29, SMARCA4, LDLR, SWSAP1, AC024575.1, ZNF833P, ENSG00000289985, ZNF823, ZNF441,
ZNF491, AC008543.5, ZNF439, ZNF69, ZNF700, ENSG00000267179, ZNF763, ZNF433-AS1, ENSG00000286098, ENSG00000257355, ZNF878, ENSG00000214189, ENSG00000290812, ZNF44, ZNF563, ZNF442, ZNF443, ENSG00000268870, ZNF709, ENSG00000269755, WDR83OS, ENSG00000269590, AC018761.3, FARSA, ENSG00000266913,
CLEC4OP, ENSG00000288618, AP1M1, AC020911.3, ANO8, GTPBP3, NIBAN3, SLC5A5, ENSG00000279617, PGPEP1, FKBP8, SLC25A42, ZNF253, ZNF682, ZNF431, ZNF708, ZNF429, AC123912.2, ENSG00000274503, ZNF730, AC005381.1, ERVE-5, UQCRFS1, AC011518.1, NUDT19,
ENSG00000267475, AC008738.1, ZNF181, FFAR1, ZNF382, ZNF790, ZNF875, ZNF607, ENSG00000267552, TSLIG3C, RASGRP4, MAP4K1, EIF3K, ACTN4, ENSG00000267375, HNRNPL, SIRT2, NFKBIB, LRFN1, EID2, ENSG00000187534, SPTBN4, SNRPA, ACTMAP, RAB4B,
ENSG00000171570, LOC112268252, ARHGEF1, ENSG00000213904, XRCC1, PINLYP, L34079.3, ZNF223, ZNF234, ENSG00000289428, AC092306.1, RNU6-611P, ERCC1, RN7SL836P, GIPR, GNG8, ENSG00000269014, ELSPBP1, CABP5, HSD17B14, PPP1R15A, LIN7B, CD37, PTH2, GFY,
PRMT1, FUZ, TBC1D17, AKT1S1, KLKP1, NKG7, ENSG00000268889, ENSG00000268957, ENSG00000269580, ZNF175, FPR1, HMGN1P32, NLRP12, MYADM, ENSG00000228323, AC010327.5, TMEM150B, KMT5C, AC020922.4, SHISA7, ENSG00000266907, ZNF548, ENSG00000269533, ZNF329, ZNF837,
LINC01250, AC092617.1, ITGB1BP1, CPSF3, TAF1B, GRHL1, AC007314.1, MIR548S, LOC105373432, NBAS, ENSG00000289364, RN7SKP168, AC130814.1, ENSG00000223734, ENSG00000232963, DNAJC27, DNAJC27-AS1, ENSG00000289567, KCNK3, SNX17, ENSG00000280154, CAPN14, BIRC6-AS2, LTBP1, STRN,
ENSG00000285925, HNRNPLL, SOS1, ENSG00000227028, HNRNPA1P57, COX7A2L, VDAC1P13, MTA3, ENSG00000286796, PREPL, CAMKMT, RN7SL414P, SRBD1, ENSG00000228481, AC073283.2, SNORA75, ACYP2, AC092839.2, AC007100.1, ENSG00000228590, AC007381.2, RNU6-612P, PAPOLG, XPO1, AC093159.1,
AC092567.1, UGP2, ENSG00000288932, AFTPH, ENSG00000260101, LINC02245, VTRNA2-2P, LINC01812, CNRIP1, ARHGAP25, BMP10, NFU1, SMANTIS, C2orf42, ADD2, AC007881.2, PAIP2B, PRADC1, CCT7, STAMBP, WBP1, MOGS, AC005041.5, MRPL53, MRPL19,
SUCLG1, ENSG00000289076, AC022210.2, VAMP5, CD8A, EIF2AK3, EIF2AK3-DT, TMEM127, ARID5A, INPP4A, ENSG00000288948, IL1R1, IL18RAP, ENSG00000256637, ENSG00000230690, FHL2, AC016994.1, AC005040.2, LIMS1, AMANZI, ENSG00000234997, ACTR3, ACTR3-AS1, INSIG2, ENSG00000288524,
MGAT5, DARS1-AS1, HNMT, ENSG00000224231, AC114763.2, EPC2, RBM43, NMI, ACVR1, MIR6888, LY75, LY75-CD302, XIRP2, PPIG, SP5, LINC01124, CHRNA1, HOXD8, LINC01117, LINC01116, ENSG00000202216, LOC124900526, ITGA4, DUSP19, HIBCH,
STAT1, CAVIN2, ENSG00000233766, AC074290.2, AC104823.1, STK17B, HECW2-AS1, C2orf66, PGAP1, MOB4, MARS2, NIF3L1, PPIL3, CFLAR, ABI2, INO80D, FASTKD2, MDH1B, AC083900.1, RNU6-360P, PIKFYVE, ENSG00000279348, LOC107985984, ENSG00000233143, TMBIM1,
CTDSP1, ANKZF1, ATG9A, TUBA4A, FAM124B, CUL3, ENSG00000279964, ENSG00000230385, AC017104.1, GIGYF2, LOC101928881, ENSG00000289129, AC112721.1, UBE2F, MIR4441, ENSG00000219159, THAP4, SCRT2, ENSG00000270299, SNPH, ZNF343, ENSG00000256566, CPXM1, UBOX5, FASTKD5,
ENSG00000226632, AL356414.1, LINC01433, AL139350.1, AL121890.3, HAO1, AL158042.1, DSTN, DZANK1, AL121759.2, KIZ, RPS15AP1, ENSG00000278041, ABALON, AL133343.1, EDEM2, RBM39, ENSG00000289872, SLA2, RBL1, AL136172.1, HNF4A-AS1, SERINC3, PKIG, ENSG00000283440,
SEMG1, ZSWIM1, ZNF335, SLC12A5, ELMO2, LOC100131496, ENSG00000224565, ENSG00000215448, SNAP23P1, STAU1, UBE2V1, ADNP, RNU6-347P, BCAS1, LINC01711, PPP1R3D, FAM217B, ENSG00000273812, ENSG00000289634, HELZ2, AL121845.4, C20orf204, LOC105372738, AJ009632.2, LINC01549,
ENSG00000226580, AP000477.2, MIR155, AP001596.1, CYYR1-AS1, HEMK2, LTN1, BACH1-IT3, AP000254.2, URB1, ENSG00000256073, ITSN1, CRYZL1, ENSG00000237945, RCAN1, ENSG00000288711, LINC01426, RNU6-992P, MORC3, AP000692.2, TTC3, DSCR9, DYRK1A, AP001437.1, AP001437.2,
KCNJ6, DSCR4, DSCR8, ENSG00000235888, GET1, GET1-SH3BGR, MX2, UBASH3A, NDUFV3, ADARB1, C21orf58, CECR2, BCL2L13, MIR3198-1, AC016026.2, MIR648, TUBA8, UFD1-AS1, C22orf39, RPL8P5, ENSG00000231392, IGLV2-8, MIR650, IGLV3-6, IGLL1,
KIAA1671, CRYBB1, Z99774.1, MIATNB, ENSG00000275942, ENSG00000276991, Z93930.2, PES1, YWHAH-AS1, SLC5A4, APOL6, MYH9, AL022313.3, Z80897.1, CIMIP4, ENSG00000235237, ANKRD54, MIR658, POLR2F-AS1, GTPBP1, SUN2, GRAP2, MIR4766, ENSG00000235513, RANGAP1,
POLDIP3, Z93241.1, RNU12, PARVB, MLC1, MOV10L1, TRABD, AL022328.3, CR559946.1, CR559946.2, NCAPH2, LMF2, CNTN4, LOC124906209, SSUH2, SETD5, AC022382.2, GHRL, ENSG00000288969, AC022001.2, NR2C2, MRPS25, HACL1, MIR563, AC090948.2,
LINC00690, ZNF385D-AS2, RARB, RBMS3, RBMS3-AS3, CNOT10, EXOG, GORASP1, TTC21A, AC099332.1, ENSG00000223797, LOC105377043, TRAK1, SS18L2, SEC22C, ENSG00000289558, AC099329.1, TMEM42, MIR564, FYCO1, ENSG00000288717, CCR1, CCRL2, CCR5AS, ENSG00000288718,
SETD2, ENSG00000227398, ENSG00000280173, AC112512.1, PRKAR2A, PRKAR2A-AS1, SLC25A20, IP6K1, CISH, MAPKAPK3, IQCF2, DUSP7, TLR9, SPCS1, RFT1, AC115282.2, LRTM1, ENSG00000174840, AC092418.2, ARF4, ENSG00000272146, ARL6IP5, LMOD3, CCDC137P1, AC134508.2,
MTCO3P47, AC108690.1, RN7SKP284, RIOX2, GABRR3, LINC00973, ENSG00000243495, SENP7, NFKBIZ, RDUR, ENSG00000241754, MYH15, PLCXD2, PHLDB2, SLC35A5, ATG3, ENSG00000242770, CD200R1L, CD200R1, AC093010.2, IGSF11-AS1, ARHGAP31, COX17, POLQ, GOLGB1,
ENSG00000288868, EAF2, WDR5B, WDR5B-DT, SEMA5B, ADCY5, RPN1, RAB7A, AC108673.3, TMCC1, PIK3R4, ATP2C1, TMEM108, ANAPC13, DONSONP1, AC096992.2, NCK1, NCK1-DT, ARMC8, NME9, CEP70, ENSG00000242244, U2SURP, U2SURP-AS1, SLC9A9,
DIPK2A, ENSG00000241695, ZIC4, HPS3, ENSG00000240216, TM4SF1, TM4SF1-AS1, MBNL1-AS1, ENSG00000290079, MME, AC104472.1, AC084036.1, GFM1, ENSG00000206120, RNU2-20P, ENSG00000244039, ENSG00000289233, NCEH1, AC108667.2, AC007953.1, GNB4, RPL29P34, AC084211.1, MCCC1, LAMP3,
ABCC5, LIPH, SENP2, DNAJB11, TBCCD1, RNU6-1105P, GPS2P2, RTP4, ENSG00000228952, BCL6, ENSG00000289331, ENSG00000290021, OPA1, EEF1A1P23, AC117469.1, GP5, LSG1, XXYLT1-AS2, DRC9, RPL35A, ZNF721, ABCA11P, PCGF3-AS1, FGFRL1, MAEA,
RGS12, TBC1D14, RNA5SP152, ACOX3, TRMT44, NKX3-2, KLF17P2, CD38, PROM1, LCORL, CCDC149, TBC1D19, ARAP2-AS1, PTTG2, RNA5SP158, LIAS, RPL9, RHOH, AC095057.2, RNA5SP160, LOC124900848, OCIAD1, RNU6-1252P, SCFD2, AC110792.3,
AC098868.1, CEP135, AC111197.1, CENPC, LOC100419046, LOC100422188, AMBN, ENAM-AS1, SLC4A4, ANKRD17, PPBPP1, MTHFD2L, AC093677.2, STBD1, ENSG00000289515, CCNI, ENSG00000289496, CNOT6L, HMGB1P44, AC112253.1, ENSG00000239793, GK2, ENSG00000270842, LIN54, ENSG00000274154,
HELQ, MRPS18C, NUDT9, ENSG00000249973, SPP1, AC131944.1, ABCG2, MMRN1, CCSER1, UNC5C, ENSG00000271474, ENSG00000245322, EMCN, RNU6-351P, ARHGEF38-IT1, RPL34, RPL34-DT, CASP6, EGF, LOC105377366, ENSG00000288691, ENSG00000288685, RNU6-119P, NDST3, ENSG00000178636,
ARLN, SPRY1, SLC7A11, ENSG00000290022, ENSG00000289314, MIR7849, ENSG00000288998, TTC29, AC092435.1, SH3D19, GUCY1A1, LOC124900922, ENSG00000248552, APELA, CLCN3, HPF1, HMGB2, RPL5P11, AC012055.2, ENSG00000248574, MARK2P4, SPCS3, SPCS3-AS1, ENSG00000289149, AC099343.2,
MIR3945HG, TLR3, LOC124900931, LOC105374625, LOC105374642, AC116361.1, ENSG00000250106, DAP, DAP-DT, RETREG1-AS1, LINC02217, ENSG00000289601, RPL9P17, PRLR, CCDC152, SELENOP, ENSG00000249516, ENSG00000249203, GZMOP, MIR449C, SLC38A9, IL6ST, ANKRD55, ENSG00000250961, PDE4D,
ERBIN, MAP1B, ENSG00000285804, ENSG00000244061, LINC01332, POC5, ENSG00000249372, THBS4-AS1, AC008434.1, ATG10, RPL5P16, ENSG00000214853, RASA1, ENSG00000289462, MEF2C, ENSG00000288740, MIR3660, NR2F1, ARB2A, FABP5P5, ERAP1, ERAP2, RIOK2, AC008883.3, GIN1,
PPIP5K2, PGGT1B, AC008494.3, ENSG00000248752, ENSG00000290020, MIR6830, SLC22A4, C5orf24, IL9, KLHL3, CDC23, ENSG00000280987, ANKHD1, ANKHD1-DT, ANKHD1-EIF4EBP3, WDR55, VTRNA1-1, ENSG00000292256, DIAPH1, NDFIP1, LINC01844, ENSG00000249881, RBM27, RBM27-POU4F3, MARCOL,
SH3TC2, MIR584, SH3TC2-DT, CSNK1A1, RPS14, MYOZ3, DCTN4, TNIP1, ENSG00000289970, MIR6499, MFAP3, FAM114A2, CIR1P1, MED7, AC091979.2, TTC1, MIR3142HG, PANK3, LOC105377727, LOC105377730, KIAA1191, ENSG00000280139, ENSG00000279821, RN7SL646P, RUFY1,
BTNL8, TRIM41, MIR4638, RIOK1, CAGE1, ENSG00000217746, GCNT2, ELOVL2, SMIM13, LOC101928253, LOC100130357, AL008729.2, JARID2, ENSG00000271888, ENSG00000289953, ENSG00000217078, RNU6-1114P, ENSG00000289981, PRL, AL033539.1, CMAHP, SLC17A2, TRIM38, H2AC4, H4C4,
H4C8, ENSG00000289447, HCG11, H2BC12, ZNF204P, ENSG00000289467, ENSG00000290051, PPARD, MIR3925, PI16, FGD2, KCNK16, TUBBP9, ENSG00000237947, APOBEC2, TREML1, ENSG00000290034, TREML2, TREM1, ATP6V0CP3, SRF, ENSG00000226558, AL109615.4, SPATS1, RPL36P10,
ENSG00000164393, RN7SKP116, RHAG, EFHC1, PAQR8, GSTA12P, ELOVL5, RNU6-626P, PTP4A1, AL135905.1, LOC128125822, RNA5SP208, ENSG00000227706, AL713998.4, SMAP1, KCNQ5, MTO1, EEF1A1, ENSG00000229862, SLC17A5, SENP6, CYB5R4, ENSG00000280232, RARS2, LOC124901358,
GABRR1, ENSG00000252249, UFL1, ENSG00000233797, ENSG00000220505, TSTD3P, AL590608.1, LOC105377918, LIN28B, ATG5, Z95118.2, RNY3P11, WASF1, CDC40, CDK19, RBISP4, LINC02541, CEP85L, SERINC1, PKIB, ENSG00000279114, AL583803.1, AKAP7, MIR548AJ1, CCNG1P1,
VNN3P, EYA4, TBPL1, LOC128092253, ENSG00000290029, LINC03002, MTFR2, BCLAF1, LOC124901408, ENSG00000283265, ENSG00000220412, LINC02539, NHSL1, ENSG00000272446, LOC102723690, PHACTR2, LOC100131041, SF3B5, ADGB, AL138916.2, RPSAP40, LOC124901426, LOC645967, ULBP2, DCPH1,
SYNE1, ENSG00000289830, AL391863.2, SRP72P2, TAGAP, ENSG00000288845, IGF2R, AGPAT4, Z97205.1, UNC93A, ENSG00000217447, KIF25, PSMB1, TBP, DNAAF5, ELFN1-AS1, GNA12, LINC02983, SNORA80D, RNU6-218P, AC004895.1, LOC107986763, ETV1, AC073333.1, IGF2BP3,
LOC107986777, OSBPL3, KIAA0087, ENSG00000280255, LINC02860, SKAP2, HOXA-AS3, AC004549.1, AC005162.2, ENSG00000227014, MTURN, ENSG00000196295, ENSG00000290103, SNORA20B, OGDH, MIR4657, CHCHD2, ZNF736, ERV3-1, TYW1, CT66, AUTS2, CLIP2, ENSG00000287815, ZP3,
PHTF2, EIF4EP4, ABCB4, CDK6, MIR591, ASNS, TECPR1, ZNF789, ZNF3, LRCH4, FBXO24, SH2B2, PMPCB, SRPK2, CTB-30L5.1, AC004917.1, LINC02577, IFRD1, TES, ENSG00000279086, ST7-AS2, ENSG00000227532, ATP6V1F, FLNC-AS1, ENSG00000242162,
KLHDC10, SSMEM1, KLF14, BPGM, NUP205, RPS17P12, LOC124900246, SVOPL, LUC7L2, FMC1, FMC1-LUC7L2, SLC37A3, NDUFB2, NDUFB2-AS1, ENSG00000261778, EPHA1-AS1, RNU6ATAC40P, ENSG00000214035, CNTNAP2-AS1, AC006974.1, LOC124901766, RNY4, ZNF786, SSPOP, GIMAP8,
GIMAP6, GIMAP1, GIMAP1-GIMAP5, NOS3, PRKAG2, ENSG00000290095, ENSG00000283339, MIR595, LOC105379224, ERI1, RNU7-55P, ENSG00000254091, ENSG00000255144, VPS37A, CNOT7, PCM1, PSD3, ENSG00000280215, AC037441.2, TNFRSF10B, TNFRSF10B-AS1, CHMP7, ENSG00000253483, ENSG00000289461, SLC25A37,
ADAMDEC1, PPP2R2A, BNIP3L, ELP3, AC025871.2, FBXO16, DCTN6, DCTN6-DT, TTI2, SNORD13, ENSG00000279099, ENSG00000253610, AC124067.1, AC124067.2, AC137579.1, ENSG00000253181, AC104393.1, GOLGA7, AC009630.2, SLC20A2, CHRNA6, ENSG00000253186, ENSG00000253330, UBE2V2, LOC105375826,
ENSG00000254314, RNU6ATAC32P, SNORA1B, ENSG00000287301, NSMAF, LINC01289, VXN, C8orf44, SNORD87, CSPP1, COPS5, C8orf34, RNY3P14, LACTB2-AS1, TERF1, RDH10, LY96, ENSG00000253777, PKIA-AS1, RPS5P5, RNU6-1213P, AC012533.1, AC011773.1, C8orf88, SLC26A7,
TRIQK, COX6C, AC105328.1, ENSG00000202360, RRM2B, ENSG00000246263, ENSG00000250684, ENSG00000253669, AZIN1, ENSG00000253320, DCAF13, ENSG00000253228, ENSG00000252852, ENSG00000225885, TAF2, AP005717.2, DERL1, AC068228.3, NDUFB9, TATDN1, LINC00964, LOC105375743, TRIB1, MYC, ENSG00000254275,
ENSG00000229140, PTCSC1, SLA, ZFAT-AS1, ENSG00000276140, ENSG00000277732, DENND3-AS1, GLI4, EXOSC4, AC109322.1, ENSG00000290230, HSF1, DOCK8, AL158832.1, ENSG00000229875, SMARCA2, RNU2-25P, AL137071.1, MIR101-2, AL158147.1, JAK2, KDM4C, LURAP1L-AS1, ENSG00000214121, LOC105375977,
ENSG00000215237, ENSG00000291185, RNU6-559P, HAUS6, MLLT3, HACD4, LINC01239, PLAA, RIGI, SPINK4, TRBV25OR9-2, UBE2R2-AS1, IL11RA, DNAJB5, DNAJB5-DT, ENSG00000279489, ATOSB, ENSG00000287287, RNU6-677P, POLR1E, PABIR1, TJP2, KLF9, LINC01504, PCA3,
PSAT1, TLE4, ENSG00000260564, TLE1, TLE1-DT, FRMD3, ENSG00000237529, IDNK, ENSG00000213711, ENSG00000288903, ENSG00000288968, CTSL3P, PCNPP2, AL772202.1, CENPP, NOL8, RPL21P86, AL161729.4, ERCC6L2-AS1, ERCC6L2, HEMGN, NANS, AL359710.1, ENSG00000230161, RNF20,
PGAP4, ENSG00000226535, RNU6-1039P, SHOC1, ENSG00000259953, AKNA, TMEM268, RC3H2, STRBP, LOC613206, PSMB7, GAPVD1, ZBTB43, TOR2A, AL360268.1, MIR199B, MIR3154, TRUB2, COQ4, TBC1D13, KYAT1, PTPA, AL161785.2, ENSG00000289933, GTF3C5,
LOC105376306, RALGDS, PNPLA7, MT-TF, MT-RNR1, MT-TV, MT-RNR2, MT-TI, MT-ND5, MT-TH, MT-TS2, MT-TL2, ARSF, ENSG00000228543, MID1, MIR548AX, GEMIN8, ZRSR2, AC004470.1, ENSG00000214018, EFHC2, ENSG00000288759, CFP, ENSG00000283743, ZNF630,
AC244636.3, RBM3, AC115618.1, HDAC6, IQSEC2, ZC4H2, LAS1L, MIR223HG, HEPH, NONO, OGT, RNU6-330P, UPRT, ABCB7, ZDHHC15, RTL3, GPR174, KLHL4, DIAPH2-AS1, ARMCX5, ARMCX5-GPRASP2, TCEAL8, FRMPD3, NXT2, ENSG00000289870,
SNORD96B, RNU6-98P, RNU1-115P, MOSPD1, EOLA1, ENSG00000241489, EOLA1-DT, ARHGAP4, GPR143YP

Transcription factor: MEIS1 (Meis homeobox 1)
